microRNA set: dynactin complex
Species: Homo sapiens
Database: miEAA, miRPathDB GO Cellular component mature

microRNAs (1):
hsa-miR-4714-5p
